# plasma cell neoplasm

Organism: Homo sapiens
Source: Rat Genome Database disease ontology annotations
Evidence codes: ISO sequence orthology

A mature B-cell neoplasm that is composed of plasma cells.

Genes annotated directly (1):
- BCL2L1 (BCL2 like 1): severity, ISO PMID:15725478

Further genes annotated to more specific terms (172):
ABCG2 ACE AICDA ALB ALKBH5 APOE ARID4A ATM AURKA B2M BAP1 BARD1 BCL2 BCL2L10 BCORL1 BNIP3 BRAF BTG1 CBL CBX7 CCL2 CCN1 CCND1 CCND2 CCND3
CD40 CD40LG CD46 CD86 CDK4 CDKN2A CDKN2C CFHR1 CHEK2 CHI3L1 CRBN CREBBP CSF2 CSF3 CTLA4 CXCR4 CYP1A1 CYP2C19 DIS3 DNMT3A DSG2 EIF1AX ENG EPHX1 ERCC1
ERCC2 ERF FASLG FAT1 FCGR2A FCGR3A FGFR3 FGG FLT3 FLT3LG FTO GPX1 GPX3 GSTM1 GSTP1 GSTT1 H1-4 H19 H2AC16 H2AC17 H3C1 HCP5 HDAC4 HFE HK1
HLA-A HRAS HSPB1 ICAM1 IFNA2 IGF2R IL10 IL1A IL1B IL1RN IL4R IL6 IL7R IRF4 IRF8 KDM5C KMT2C KRAS LATS1 LIG4 LRRC56 MAF MCL1 MEFV MET
METTL14 METTL3 MGA MIR155 MIR17 MIR19A MIR27A MIR320A MIR92A1 MST1R MTHFR MTR MTRR MUC1 MYD88 NCOR2 NEFH NF1 NFKBIA NONO NOTCH2 NOX1 NQO1 NRAS NUAK1
P2RY8 PARP1 PF4 PIK3R2 PML POLR1G PON1 PRAME PRMT5 PSORS1C2 PTHLH RANBP2 RBBP8 RBP1 RECQL4 ROBO1 RUNX1 RXRA SAMHD1 SGK1 SH2B3 SOD2 SPARC SPP1 TCF3
TERT TET2 TET3 TFRC TGFB1 TNF TNFRSF10A TNFRSF13B TNFRSF17 TNFSF8 TP53 TYMS ULK4 VEGFA XDH XPO5 XRCC3 XRCC4 XRCC5 YAP1 YTHDF1 YY1

Identifier: DOID:6536
Synonyms: plasma cell dyscrasia; plasma cell neoplasms; plasma cell tumour; plasmacytic tumor
Parent terms: is a mature B-cell neoplasm
Child terms with annotated genes: lymphoplasmacytic lymphoma (7); plasmacytoma (6); monoclonal gammopathy of uncertain significance (5); multiple myeloma (168)
